atherosclerosis pathway
Mus musculus, Rat Genome Database Pathway Ontology annotations

A pathway leading to the thickening of medium and large arteries. While lipoprotein related pathways are of interest, monogenic conditions such as those linked to mutations in the laminin gene may also provide clues regarding atherosclerosis pathways.

Identifier: PW:0000518
Parent terms: is a arterial occlusive disease pathway
Evidence codes: IMP mutant phenotype; ISO sequence orthology

Genes annotated directly (5):
- Alox15 (arachidonate 15-lipoxygenase): IMP PMID:18206890
- Mmp1b (matrix metallopeptidase 1b (interstitial collagenase)): ISO PMID:15662225
- Lmna (lamin A): ISO PMID:15205220
- Ldlr (low density lipoprotein receptor): ISO PMID:12969990
- Mmp1a (matrix metallopeptidase 1a (interstitial collagenase)): ISO PMID:15662225
